Uncharacterized-7 iModulon
Pseudomonas aeruginosa PAO1, iModulonDB, dataset precise411

Category: Uncharacterized
Method: independent component analysis of an RNA expression compendium
Expression variance explained: 0.16%

Member genes:
- PA0433: hypothetical protein [Function unknown]
- PA0673: hypothetical protein
- vreA (PA0674): hypothetical protein [Inorganic ion transport and metabolism]
- vreR (PA0676): sigma factor regulator VreR [Inorganic ion transport and metabolism]
- PA0679: hypothetical protein [Function unknown]
- PA0681: HxcT pseudopilin [Intracellular trafficking, secretion, and vesicular transport]
- PA0689: hypothetical protein [Inorganic ion transport and metabolism]
- PA0690: hypothetical protein [Intracellular trafficking, secretion, and vesicular transport]
- PA0701a: AraC family transcriptional regulator [Transcription]
- PA0704: amidase [Translation, ribosomal structure and biogenesis]
- migA (PA0705): alpha-1,6-rhamnosyltransferase MigA [Cell wall/membrane/envelope biogenesis]
- cat (PA0706): chloramphenicol acetyltransferase [Function unknown]
- PA0708: transcriptional regulator [Transcription]
- PA0709: hypothetical protein [Function unknown]
- gloA2 (PA0710): lactoylglutathione lyase [Amino acid transport and metabolism]
- PA0712: hypothetical protein [Function unknown]
- PA0713: hypothetical protein [Function unknown]
- PA0714: hypothetical protein
- antB (PA2513): anthranilate dioxygenase small subunit [Secondary metabolites biosynthesis, transport, and catabolism]
- PA4129: hypothetical protein [Function unknown]
- PA4132: hypothetical protein [Transcription]
- PA4133: cbb3-type cytochrome C oxidase subunit I [Energy production and conversion]
